Organism: Mus musculus
Source: miEAA, miRTarBase mature

microRNAs (4):
mmu-miR-15a-5p, mmu-miR-181a-5p, mmu-miR-30e-5p, mmu-miR-425-5p

microRNA set: Khnyn
